GTF3C4 (Homo sapiens): relations recorded in MSigDB transcription factor motif sets

GTF3C4 has its expression controlled by LEF1; MIF; PAX4; RFX1.